# TTBK2 IDG kinase ARCHS4 coexpression

Organism: Homo sapiens
Source: Enrichr library ARCHS4 IDG Coexp
Set type: genes whose expression correlates most with the named gene across public RNA-seq samples
Resource: http://amp.pharm.mssm.edu/archs4

Genes (299):
LRRC37A3, PEX5L, RIMS2, DCLK1, HECTD4, DYNC1I1, CLVS2, FAM153B, CEND1, KIF3C, KIF5C, SLC4A10, ADCY1, PRNT, ATP8A2, HPCA, TRIM2, SYT1, TMEM59L, ZNF365, SPZ1, RUNDC3A, DIRAS2, PNMA2, UNC13C,
OTUD7A, UBE2U, AJAP1, TMOD2, RALGAPA1, TCP11, EPB41L3, SHC3, CPNE6, KCNH1, RIMKLA, ANK3, TSSK1B, NECAB1, MCF2L, ANK2, TULP4, TRIM17, TEX44, SYNE1, CADM2, C3orf22, SPEM2, PAK3, ALMS1,
ASTN1, NCAM1, CH507-42P11.2, FSCB, PREPL, CSMD1, CALN1, HECW1, ZNF483, SYNJ1, SPATA3, RTN4, CHL1, KSR2, CACNB4, RAB3A, SLC6A17, HCN1, ATP2B2, NFASC, GOLGA6L22, ST8SIA3, CADM3, SNAP91, VSNL1,
FAIM2, HSPA4L, SNAP25, ABI2, KCNA2, TAOK1, KIF1A, PRM2, ATP2B3, PGK2, ACSL6, MYO5A, KIAA0513, TMEM178B, SYT11, FRMPD4, AKT3, TTBK1, EPB41L1, BPIFA3, GARIN6, SGIP1, PTPRN2, SCN8A, SULT4A1,
MYT1L, ATP9A, CPEB3, ATP1A3, MYH7B, CAMK2N1, GIGYF2, MYO9A, TMEM191C, DLG2, BOD1L2, MAP7D2, SLC12A5, SMCP, CAMSAP2, CDK5R2, PEG3, MAPK8IP2, ARHGEF9, AC130709.1, SLC24A2, TBATA, ATP1B1, HPCAL4, NAPB,
PRR30, MAPK10, MRTFB, RAB3C, HSPA12A, GARIN2, GRM5, MTURN, NEFHP1, VN1R32P, CRISP2, KIAA1549L, GRIA2, CIMAP1D, WDFY3, SYT2, RASGRF2, IGSF11, SCN1A, PPP2R2B, KCNC2, KIF5A, GOLGA6L2, NSUN4, MAP1B,
DNAJC6, GABRA4, TPD52L3, PSD3, CNTN1, MAP2, NDRG4, RP11-249L12.1, CCDC7, NALCN, SLC18A3, RP11-486O13.5, CCSER2, RIMS1, PRKACB, CLIP3, MAP1A, GARIN3, C10orf62, KALRN, DOCK3, GNAO1, CHN1, AAK1, SLC1A2,
ACSBG2, KNDC1, TNP1, MAPRE3, PLCB1, RP5-860F19.8, CPLX1, DGKI, ELF2, SV2C, CHD5, AL356053.1, WDR7, LRRC7, ZRANB1, FAM153A, GPR158, PNMA8A, AKAP11, YWHAG, NMNAT2, TSSK6, RGS22, MICU3, FAT3,
RP3-403A15.5, SLC8A1, PHF24, KIF3A, UBQLN3, CTNNA2, PRKCE, FRRS1L, ADAM22, CCDC54, CCDC196, SCN2B, CALM1, SLITRK1, RGS7BP, PAFAH1B1, TTLL7, SVOP, EFCAB6, PPM1A, RAB6B, SMKR1, SEPTIN3, NEFL, SCN2A,
DPP6, GABRA1, AMER2, UNC80, IDS, RGS7, AKAP6, SPPL2C, SPOCK1, RBFOX1, CCDC136, LONRF2, SV2B, PTPRD, CCDC180, ANKS1B, RPH3A, JPH4, FXYD7, DNM3, PURA, ARPP19, STXBP5L, APBA1, CDKL5,
ENO2, STX1B, UNC13A, ATRNL1, PPP2R2C, CNKSR2, NTRK3, GPRASP1, RIMS3, CLCN4, KLHL10, SH3GL3, KIF1B, SPEM1, NEFH, STXBP1, DNM1, C16orf82, OPCML, BSN, CAMK2A, DLGAP1, SYN1, RUFY3, GUCY1A2,
SYT16, BLTP1, ODF1, CAMK2B, CABYR, PCLO, TSSK2, NOS1AP, MYEF2, CTNND2, FAM135B, SCN4B, MTRNR2L11, MS4A14, BRAF, ADAM23, SYN2, GRIN2A, SCN3B, KIF21A, RGPD6, RORB, PPM1L, NBEA
